Organism: Mus musculus
Source: Rat Genome Database disease ontology annotations
Evidence codes: IAGP association of genotype and phenotype; ISO sequence orthology

Genes annotated directly (1):
- Slc1a1 (solute carrier family 1 (neuronal/epithelial high affinity glutamate transporter, system Xag), member 1): IAGP from MouseDO; ISO from CTD; ISO from ClinVar PMID:25741868 | susceptibility, ISO from OMIM

Disease: dicarboxylic aminoaciduria
An amino acid metabolic disorder that is characterized by an excess urinary excretion of aspartate and glutamate acidic amino acids.
Identifier: DOID:0060650
Synonyms: DCBXA; Dicarboxylic amino aciduria; Dicarboxylicamino Aciduria; dicarboxylicaminoaciduria; Glutamate and aspartate transport defect; glutamate-aspartate transport defect
Parent terms: is a autosomal recessive disease; is a intellectual disability; is a Renal Aminoacidurias; is a amino acid metabolic disorder
